Organism: Homo sapiens
Source: miEAA, miRTarBase mature

microRNAs (49):
hsa-miR-1273h-5p, hsa-miR-149-3p, hsa-miR-214-5p, hsa-miR-24-3p, hsa-miR-30b-3p, hsa-miR-30c-1-3p, hsa-miR-30c-2-3p, hsa-miR-3122, hsa-miR-32-5p, hsa-miR-3689a-3p, hsa-miR-3689b-3p, hsa-miR-3689c, hsa-miR-3689d, hsa-miR-377-5p, hsa-miR-383-3p, hsa-miR-3913-5p, hsa-miR-3926, hsa-miR-4284, hsa-miR-450a-1-3p, hsa-miR-4724-5p, hsa-miR-4728-5p, hsa-miR-6086, hsa-miR-6133, hsa-miR-6134, hsa-miR-6511b-5p,
hsa-miR-6513-5p, hsa-miR-6514-3p, hsa-miR-665, hsa-miR-6779-5p, hsa-miR-6780a-5p, hsa-miR-6785-5p, hsa-miR-6788-5p, hsa-miR-6799-5p, hsa-miR-6811-3p, hsa-miR-6811-5p, hsa-miR-6847-3p, hsa-miR-6851-5p, hsa-miR-6880-5p, hsa-miR-6883-5p, hsa-miR-6894-5p, hsa-miR-7106-5p, hsa-miR-7154-3p, hsa-miR-765, hsa-miR-766-5p, hsa-miR-7847-3p, hsa-miR-7977, hsa-miR-887-5p, hsa-miR-92a-3p, hsa-miR-92b-3p

microRNA set: ZNF17
